GO term: regulation of cell activation
Species: Mus musculus
Database: Gene Ontology annotations
Description: Any process that modulates the frequency, rate or extent of cell activation, the change in the morphology or behavior of a cell resulting from exposure to an activating factor such as a cellular or soluble ligand.
Identifier: GO:0050865
Parent terms: is a regulation of cellular process; is a regulation of multicellular organismal process
Regulates: regulates cell activation
Child terms with annotated genes: regulation of leukocyte activation (613); regulation of platelet activation (51); regulation of satellite cell activation involved in skeletal muscle regeneration (3); negative regulation of cell activation (232); positive regulation of cell activation (401); regulation of astrocyte activation (6); regulation of endothelial cell activation (1); regulation of hepatic stellate cell activation (14)
Aspect: biological process
Further genes annotated only to more specific terms: 671
Evidence codes: IMP mutant phenotype

Genes annotated directly (1):
- Lmo4 (LIM domain only 4): acts upstream of or within, IMP PMID:19323994
